JURKAT
Homo sapiens, Harmonizome dataset DepMap CRISPR Gene Dependency

Link: https://depmap.org/portal/cell_line/ACH-000995
Set type: cell line
Association: gene-cell line associations by sensitivity of cell line to gene knockdown
Measurement: relative cell proliferation

Genes (1375):
TTLL10, SLC26A6, DIP2C, SLC26A1, ALPK2, FAM3D, DYNC2I1, SEMA4D, DNAAF2, IGFBP5, ZNF446, RNF113B, CYBA, DRD5, ADRA1A, TRDMT1, FBXO21, PLEKHH3, ZSCAN29, AUH, HS3ST5, KLHL4, TLN2, NOTCH1, GIMAP5,
IDH3B, AICDA, MSLN, RAB39A, MATN4, STAB1, DHRS11, LRRC8D, COL23A1, PTPRT, FASLG, C8orf58, TMEM150A, SLC39A4, FGF23, ABRACL, SUSD3, SPIRE2, SIT1, KCNA1, XK, SLC38A8, JAKMIP1, SATB1, TMEM185A,
DUOX1, LEF1, TNC, SLC30A4, DHDH, TGM1, GPT, GPRC5B, KIFC3, KRTAP8-1, ANXA5, KCNAB2, CYB5R3, GCC1, MAPKBP1, ING1, BSX, RHOXF1, CHMP4A, IL4, TBX5, SCNN1A, SLC33A2, LRRN4, CDKN1C,
ORMDL1, LMO1, SCUBE2, LRP6, SLC67A2, CDKAL1, SLC30A5, UNC5CL, ANXA6, JAKMIP3, TDRP, LRRC14B, PLSCR3, SHISA4, MMP26, HYAL3, RAX, RASIP1, HPSE, CHRNB2, ADAMTSL2, RSRP1, NLN, EMILIN2, APOLD1,
DSE, ATCAY, LGALS4, PRPF40B, RNF167, OR1I1, PRICKLE3, MMP17, LHX4, NIT1, NFATC3, RASGRP1, SMARCD3, GDF11, B3GNT6, ADNP2, SLC27A4, ROR2, KLHL34, SLC10A1, JSRP1, ZNF276, MEGF9, CAPN11, RTL8A,
LMBRD1, C6orf118, CFAP36, PCSK4, WDR90, THTPA, PRMT2, TNIP3, DNAJC25, ZDHHC17, HECA, OGG1, CIMAP1A, PPOX, STH, FOXN4, NOTUM, SOCS4, OAZ1, MYLK2, ZNF628, BIN1, BTNL8, HCRTR2, TMCC3,
ARB2A, RBFOX2, LOXL2, HCN3, CAPN15, RAB8B, PGAM5, KRABD2, CRHR2, ALLC, CIMIP1, SCUBE3, RNF43, WDFY1, USF1, OSCAR, TWF2, C9orf43, SLC9A5, THBS1, NAP1L5, PIM3, BCL9L, GFRA3, ATRAID,
TNRC6C, NLRP4, GALNT8, ARPIN, HOMEZ, BTBD1, SERPINA1, FAM151A, ZNF444, CRYAB, TDRD6, VMAC, CDSN, VWCE, BFSP2, CALML5, ZNF629, SIGLEC7, TTC16, PDK3, SPPL2C, OGDHL, SETMAR, PTGES2, AURKC,
MISP, MYO5C, NKD2, CNBD2, LMNTD2, WIPF1, HSPG2, RCVRN, RNASEL, ZNF684, LRP11, RABGAP1, TLE6, MYCBPAP, RALGAPA2, CFAP77, EFR3B, PIK3R5, ZNF70, FYTTD1, MIB2, NLGN3, ACOD1, BSN, PHLPP1,
MSH3, OR8H1, NTSR2, B4GALNT3, FAM162B, ALKBH4, DCDC2, BHMT, TTC38, SAG, RUNX1, PREX2, ART5, PELI2, HEXA, CCDC184, SIGLEC9, HPD, ZDHHC12, GCNT3, EXOC3L1, GSTA4, TRIM13, SCARA5, OTOF,
POM121L12, WEE2, LRRC4B, NPM2, GOLGA5, GPR27, TRIM58, SIDT2, ROM1, MPV17, EXOC3L4, HYAL2, TGM5, PLEKHM3, UNC93A, CORO2B, MORN1, MOSMO, FXYD1, CCDC142, CRACR2B, GUCY1B1, LMAN2L, STARD3NL, TCF12,
FBXO45, GGA2, STMN1, CDK8, CRMP1, SUCLG1, CELF2, DOK2, SHISA3, TMEM218, PHACTR3, GCH1, MAP4K4, PROSER2, NIPSNAP3B, CLIC5, CEP250, GALNTL5, ZDHHC2, CACNA1H, TAS2R10, HOXB13, APEH, GNRHR, FGF22,
SCN2B, MNDA, OARD1, SNTG2, LYPD4, PPEF2, RIPPLY3, SLITRK3, COA1, PIDD1, RNF34, GLYATL3, HOXC13, C16orf96, LONRF3, PCK1, DCC, OR2K2, ST3GAL4, LAMA3, LRRC24, NAGA, RAB33A, ACSF3, MAST3,
SH2D7, HCFC2, ELFN1, PODN, TCTN2, ANO7, TRIM62, THAP4, MPZL1, BCL11B, STK38L, TMEM239, PTGER1, TINAGL1, KLHDC9, LARGE2, ICA1, LRRC71, VGLL4, USP6, CAMK2G, RETSAT, CDC42EP4, PTCH2, SLC8A3,
MEGF10, HTN1, IFT81, NLGN4X, DNASE1, CARD18, SECTM1, MDK, DECR2, TTLL12, EGFL7, PPARD, STARD9, DDX60, DAGLA, SPSB2, IGF2, PPDPF, RASGEF1C, ECI1, GFUS, ABCG4, ITGA4, SLC12A3, SCNN1D,
COL14A1, ACTMAP, PLP2, TFEB, C8orf74, MKRN3, TBC1D17, CPNE5, SNX24, BICDL1, DNAI2, APBB3, VWF, TRIM23, KRT4, DVL1, NLRP5, NUMBL, HMBS, ZNF326, SLX4IP, CCL5, WNT9A, TAP1, PDZD11,
COL2A1, CCDC92, ABTB3, SLC12A8, KCNQ1, WNT11, C3, TMIGD3, CRHR1, KISS1, HP1BP3, ABHD14A, PSAPL1, CNTN2, IGF1, SEMA4G, C10orf62, B3GNT9, F11, PLCB1, ZEB1, RNF175, BNIPL, SLC5A10, MYOZ3,
BCL2L10, TMEM38A, MYRF, NPTXR, ARK2C, TLR1, RAB13, KBTBD13, KLHDC8A, ZSCAN22, PHEX, SERPINA4, TSSK1B, C9orf50, CACNA1G, PACS2, CPT2, PCSK1N, ITM2A, NTN5, WFIKKN1, FUZ, FCN1, STRN3, ATXN3,
SPACA4, HNRNPUL1, TMEM216, EDA, C2orf66, KCNK13, ASB18, ABHD6, PLAUR, HOMER3, AGBL5, FTHL17, ZKSCAN1, IL1R2, PADI2, TRPM8, PCDHB3, MEX3B, TJP3, IFNAR1, TBX19, UBE2F, SUOX, CUTA, COL5A1,
EBF4, KANK2, RITA1, C1QTNF8, PRAG1, SEMA4F, OR4E2, FMR1NB, ADAMTS19, MEOX2, TSHR, TSGA13, ABHD17C, SH3BP2, ECHDC2, CNP, SFTPB, APOBEC1, KLHL14, CCNG2, GATA3, PCDHGA6, MT1H, WDR87, REM1,
ITCH, CORO1B, HDAC1, ALDH1L1, FBXO22, ZNF550, GZMM, HHIPL1, LRWD1, C20orf202, VN1R1, RNF223, EXD2, NLRP3, SULT4A1, GDAP1L1, MYO18A, GDF3, TXNL1, H3C12, GCC2, DND1, STRIP2, MZB1, SMAD2,
MCC, TMEM260, PIGG, AMACR, TMED7, DACT2, LRP8, OTX1, PON1, KCNC1, EID3, RHOH, TGFB1, ZNF497, CCNP, LTA, ANO3, CYP1A1, CTAG2, ENPP4, DCBLD2, PRKX, ZNF22, BZW1, ARRDC1,
ADGRE5, AP3B2, FABP7, LGALS2, IGFBP7, MTMR4, NACC1, MBD2, GARRE1, SLC25A42, SENP5, ZDHHC22, ZNF132, OR2W3, PRKAR1B, AP1G2, EHBP1L1, CXorf66, IER2, PKP3, TULP2, VAX2, TRERF1, H4C7, FEZ1,
GABRD, CD3D, CCSAP, EDEM1, RELT, MYOF, RILP, TCEANC, PHYKPL, ZNF777, ACAD11, SYCE1, SPACA1, RNF166, TKFC, INPP4B, RAB3B, ALKAL2, ZMYND10, TCTA, BAG5, GSTM1, FXYD2, CDH24, LGI3,
ANGPTL2, CLUH, EPHB1, TLR9, CDC42BPB, ARSH, ADPRS, SEC14L5, CPLANE2, FAM163B, INSC, DLG4, AAMDC, SCX, FUOM, USP20, RRBP1, TMEM43, SH3BP5L, GSC, RP1L1, KYAT1, RPL3L, LRATD2, BEGAIN,
TMEM52, FAHD1, RASSF5, ELMO1, ARHGAP9, BAG3, CYP4V2, SLC25A22, MASP1, MAGEB3, INSM2, CHAC2, ADIG, KIF26A, TRPM4, OR6K2, MROH7, SURF1, CORO6, ARHGAP28, GOPC, DLG2, UBR3, RHOBTB3, DIPK1C,
BCAM, MZF1, REEP5, PCDHA9, PRRT1, THEM6, HACL2, ZBTB37, OR2Y1, PTPRM, TAF9B, NRIP3, RAB4B, PAGE4, CORO1C, PER2, MAGED1, PHKA2, OLR1, RAB30, CREG1, GPRC5D, TNFRSF18, UQCC5, TBC1D9B,
SERF2, C8G, CYB561A3, CDR2L, FAABTP, HOXA11, CST9, FYB1, UBR1, MOG, SLC27A5, SMARCC1, SYT5, SCARF1, TBKBP1, NUDT7, ELL3, LRRC8E, TCF25, GDI1, PLA2G7, LTF, QSOX1, SPATA33, EIF4EBP2,
CXCL14, VXN, GPR108, FBXO30, PCNT, GAREM2, LIPN, USH1C, USHBP1, ZNF584, SH3KBP1, UCP1, AKT2, PDE4A, EPHB2, TTC39A, PIGS, KLK11, C10orf90, CRY2, SLC32A1, BCOR, TNFRSF1B, ECHS1, NWD1,
CTNS, CHST13, GSC2, RPUSD3, APC2, KCTD13, SLC12A6, SLITRK5, PPIB, GRIA4, IZUMO1, COMP, UQCC6, KCNE1, TNFSF4, NEURL1, CCDC33, PCDHGC3, KIF7, ALAS1, SLC15A4, FZD9, CHST3, MMP23B, REG4,
PTGIS, PROB1, NOXA1, MFRP, METTL2A, PSME4, ZNF552, GPR162, TSBP1, UBE2E2, DNASE1L2, DRC10, PAQR7, YBX3, ADPGK, OR51A2, DCAKD, ME3, TMCO4, MYB, CYP7B1, CNTRL, GLRA1, HYLS1, FAM181A,
KLHL27, SERINC4, HECTD3, CPOX, ALDH3A2, PASK, CERCAM, GOLGA1, LRRC57, BFSP1, GATD1, UGT2B28, FMNL3, RAB11FIP4, FGD3, ZNF219, KCNA7, DPP8, SRSF5, LAMB2, PRSS33, FBXO2, COX18, PARP12, HELZ2,
C16orf95, DAOA, C1orf21, TLCD3A, ACAP3, FAM76A, PDCD1, GAPVD1, FAXDC2, CCN5, KIF9, RAB2B, CNIH4, NCKAP1L, WWC2, CFAP91, ZSCAN9, ITGA2B, NRIP2, AFF4, SLC26A9, UCN, ABAT, IRGC, PPP2R5A,
HAAO, MEST, AAR2, MX2, CFAP107, KCNH8, CPB2, CSK, GHRHR, TMC6, BID, GPR75, PRLH, PGM1, ATN1, ZBTB40, CFAP58, BEX1, METTL27, SOX12, KHNYN, LDLR, RAG1, FAM193A, GPR180,
NRBF2, DRD4, LDLRAD4, QNG1, CMTM4, MTG1, ERMP1, EXPH5, SEMG2, MARCKSL1, ZFP57, OR2T35, CRAMP1, OR52E4, MTRFR, SLC75A1, SARDH, SLC38A12, ZNF41, FILIP1, NTNG2, ADRA1D, TBL2, DYTN, TANC1,
ZNF292, PEDS1, RETREG2, YY2, SPRED1, NCK2, NME8, MAP1LC3A, SFTPC, TENM4, TRIM3, DEK, FAM110D, STT3B, ABHD11, MACIR, LHCGR, DNMT3A, ADGRG2, CEP170B, CCDC17, POGZ, ZSCAN18, KCNJ2, REM2,
LDB1, RCN1, H4C1, CD6, TBC1D5, PLEKHA4, ZAR1, ONECUT3, FAM120AOS, MIB1, SIRPG, FHOD3, H2BC17, PLEKHG3, WASHC4, RELL2, ARHGEF15, MEOX1, THUMPD3, CAPNS2, CYB5A, LRRC14, SLC44A2, TWIST2, ZNF793,
GDNF, AMPH, FAM81A, POFUT2, CACNG1, TNNI3K, XPC, FHL2, UCKL1, ASPG, ATP2A1, IGSF6, IL13, FLRT2, SAMD5, GJA4, LAMB1, DDX19A, PCDHA8, NPB, C20orf144, RBM26, PREX1, SYTL5, FOXH1,
CARS2, ZDHHC14, CAPN12, ACTA1, CAPN1, CELA3A, FAM107A, UNC5C, CASP6, SH3D19, TRIM36, CSNK1G2, EIF2AK3, LTC4S, CYP2F1, TUBA4A, PTPRU, ADRB1, FAM149B1, ANGPTL7, CCDC24, NIPAL2, CHPF, OSGIN2, ASIC3,
SMURF1, MOB1B, MAST4, SIGLECL1, TCEA2, SECISBP2L, NECTIN2, CST6, DNAJB8, CAPNS1, PPP1R27, HOXD11, OS9, CYP2W1, OBSCN, MYH3, ZNF106, GALNT1, GRM2, CD55, LIN7B, GLI1, NLRP8, CES4A, TSLIG3C,
ACTL7B, DBNDD1, ASB13, SPATC1L, SLC22A8, SEPTIN12, POFUT3, ZBED8L, PTCRA, NUB1, COL27A1, PET117, DCUN1D4, CLIP3, TMEM44, WDR17, PCDHGA10, TAS1R2, ATG4B, RALB, MARCHF3, RGS10, NKX3-2, SPAG4, PCNX3,
CCND3, EFNB3, KLF15, ATP1B3, KRTAP12-4, TMEM132B, C1RL, CLRN2, ATP1A3, BCDIN3D, C10orf88, CALM3, TNNT1, DBI, P3H1, TULP1, PPP3CA, LRRC74A, PRRX1, MEX3A, MDH1B, HMX3, L1CAM, ARHGEF1, DERL2,
RNF169, SLC67A1, NAB2, ZFP92, TP53INP2, TBX21, C8B, SMG8, MFSD11, OR6V1, SLC35E1, TRIM56, HDC, CPA1, SPEG, ANP32E, ATOSB, WHRN, NNMT, C1QL4, SLC5A2, LRIG3, IRF5, H2AC25, PATZ1,
DPYSL3, LCMT2, HIF1AN, CLCN1, L3MBTL1, GLIS1, EPS15L1, SCG5, P2RY13, RHPN1, MYO5B, TTLL4, LCE3A, OR11L1, EED, UBOX5, PRSS58, EIF2AK2, SLC24A4, TROAP, KRTAP12-1, FKBP1A, JAK3, UBE2O, RASL10A,
ENDOG, PLXNB3, P4HA3, PRKG2, KCNK16, NR0B1, TMEM17, MTHFR, FAHD2A, UBE2E3, FAM229A, STOML2, CARHSP1, ZNF397, SPINT2, SNX21, HID1, MSMP, MGAT2, ODAD3, WDR6, NOA1, KDELR1, MICAL2, GJA5,
TNFSF13B, MT1HL1, EFEMP1, TULP3, TMEM178B, KXD1, CD247, MAP4K2, NSG1, CD163L1, TMPPE, ACSBG2, PRICKLE2, SETD6, LIPC, ACTL10, PLAC9, CWF19L1, LTA4H, ATAT1, FASTKD1, TNFRSF6B, SSTR2, FGFBP3, CLDN18,
SPATA25, STRC, HPS5, MFSD8, EFNA1, SLC6A9, RAPGEF1, TMCO5A, DSCAML1, ZNF84, AFAP1L2, ELOVL7, ERP29, CYP27B1, TESK1, ARMCX5, AKAP1, LY6G6C, CEP131, NISCH, SYT8, ATP1B2, SSX1, APOL6, SH3PXD2A,
WASHC3, SCFD2, TACC2, NMNAT1, TRAM1L1, GLRA2, RNF39, POMT2, MAOB, ART1, TRIM47, ZBED4, TIMP1, SEC14L3, ALDH1B1, OCLN, GALNT11, NOS3, STARD6, TSPAN17, SLC6A7, ADAMTS15, H1-4, SLC7A1, DNAH10,
DIDO1, SPRY2, PSD, PLEKHO1, PHLDA1, CEP72, DIAPH2, UFSP1, GRIK5, OR6C68, DEF6, NPAS1, BAIAP3, ARHGEF9, RBPMS, HOOK2, TKTL2, CABP7, GNB1, PKIB, PDS5A, SLC22A1, DXO, LAMP5, RRP36,
FAM124B, CEACAM16, IP6K3, PGAP6, FGF6, CD58, CENPV, HDHD2, CDH7, GSTK1, JMY, ATP23, FUT9, UBE2QL1, TBC1D10C, BDH2, LMNB2, ADM, TMEM163, TEPSIN, LRIT2, CEMIP, CLN6, MYO15A, DMXL2,
KHDRBS3, APCS, RPS6KA1, BRMS1, H2BC14, ABL2, KL, FBXL15, SLC5A6, TM6SF1, BORCS8, CHD5, ENSA, CEP20, EPSTI1, XXYLT1, TFAP2D, KRTAP10-8, ATP6V1G3, COX10, CCDC137, WDR38, HSPB2, ITIH2, FST,
ATP13A2, AARD, CCDC185, RIMKLB, FAM81B, AGAP3, TAOK2, OPCML, CLDN19, VIM, UGP2, TRAPPC6B, ARID3B, MYBPHL, PRR15, TIMP4, TTN, BARX1, HELZ, PIK3CG, TENM1, TMEM50B, KNTC1, PGP, ACMSD,
VWA5B2, CALHM6, CST7, CCDC62, ARHGAP30, C4BPB, TSPAN4, ADAM7, H2AC21, TFPI2, PCDHB7, HEBP2, CD52, FAM111B, FOXB2, CADM4, ATP13A5, SLC14A2, GCNT1, PGK2, ARTN, KRT7, CDK5, MAFA, TNFAIP1,
H2AJ, DNAJB7, CD300LB, ENDOV, ZBTB9, CCDC9, USP32, FGF4, NDUFB11, PNLIPRP1, CLSTN3, ARHGAP10, RAB24, SLC8A2, AQP4, SAPCD2, UBE2G2, TESMIN, ABCA7, WFDC9, POU4F3, PFKL, SHC4, ANKRD23, EXTL1,
NDST4, ASAH1, DUSP28, ARL10, LGALS9C, PPP1R14A, NR2F6, FJX1, ABCC10, ABCC11, AMPD2, SCRN2, MTA2, CDCA3, NAT9, TMEM116, GRAMD1A, SPZ1, UNC13D, LGALS14, SP4, HAO2, PI4K2B, PLEKHA7, TBC1D13
